Organism: Rattus norvegicus
Source: Gene Ontology annotations
Aspect: molecular function
Evidence codes: IEA electronic annotation; ISO sequence orthology

Genes annotated directly (1):
- Fuom: enables, IEA; ISO

GO term: L-fucose mutarotase activity
Catalysis of the reaction: alpha-L-fucose = beta-L-fucose.
Identifier: GO:0036373
Parent terms: is a racemase and epimerase activity, acting on carbohydrates and derivatives
